# IRF5 (interferon regulatory factor 5)

Organism: Homo sapiens
Source: ChEA3 tissue library, colon
Content: genes co-expressed with the factor in samples of this tissue

Co-expressed genes (300):
OSCAR, FGR, NCF1B, RGS19, FMNL1, ARHGAP30, ARRB2, PLCB2, FCN1, NCF1C, CX3CR1, GPSM3, FAM78A, CORO1A, VAV1, ARHGAP45, ITGAL, FGD3, PIK3CD, MYO1G, RNF166, PPM1M, NFAM1, PRAM1, PSTPIP1,
AGER, C11orf21, VSIR, ANKRD13D, WAS, ADAM8, SELL, LILRA1, ARHGEF1, TSPAN32, HCK, DEF6, SIGLEC5, SAP25, C19orf38, PTPN6, NCF1, BIN2, LAT2, NCF2, APBB1IP, FUT7, KCNAB2, HK3, S1PR4,
MNDA, LCP1, MYO1F, CYTH4, ITGB2, RASGRP4, SIPA1, CFP, CD300C, SLC46A2, TBC1D10C, RASGRP2, DENND4B, ITGAM, LILRB2, SASH3, CD37, ZDHHC18, ARHGAP9, SPI1, CDC42SE1, FCGR3A, CSK, CD53, LRRC25,
SEMA4D, CLEC12A, SIGLEC9, MOB3A, RIPOR2, CD48, RIN3, LILRA2, RGS14, ARHGDIB, NOD2, THEMIS2, LILRB3, HRH2, ATG16L2, RP11-1094M14.8, NTNG2, ICAM3, GLT1D1, SH2B2, EVI2B, ABCA7, TNFRSF1B, R3HDM4, P2RY8,
CLEC4A, ITGAX, PARVG, OLIG1, PIK3R5, LAPTM5, LPAR2, ARHGAP4, ZNF467, LILRA6, HLA-C, RP4-669L17.8, HLA-B, LSP1, FOLR3, HCLS1, BTK, ITGB7, EVI2A, NME8, PILRA, TLR8, RASAL3, STK10, RP11-34P13.15,
PRKCB, TRBV7-9, ADGRE5, COTL1, TRAF3IP3, NFE2, ALOX5, NLRC4, FRAT1, LRCH4, TREML2, JAML, GRK6, RHOG, ARMH1, TRGC1, C16orf54, LST1, TCF7, P2RY13, ARAP1, CBFA2T3, FYB1, LRRK2, CD300LB,
ARHGAP25, LTB, APOBEC3A, LTB4R, RAB37, FCMR, ABTB1, TRBC2, HVCN1, ACAP1, LILRA5, FPR1, PTCRA, GZMM, FCHO1, LCK, DPEP2, TMEM71, IKZF1, XKR8, LINGO3, NRGN, AGAP2, TRAT1, SIGLEC14,
RGS18, RP4-576H24.2, NADK, AKNA, CD300A, MLC1, ADCY7, CCM2, S1PR5, SNN, HLA-E, CXorf65, RUNX3, DGKZ, CXCR1, KLRF1, RAC2, DOK2, CD244, SH2D1B, JAK3, RP11-330H6.5, TYMP, FCGR1BP, CSTA,
CD40LG, TREML1, TRBV4-1, TRAV8-4, RP11-229P13.27, PRKD2, SLC25A37, SELPLG, RAB24, PTPRC, IL2RB, XPO6, SIRPB1, SUSD3, LYN, PCP2, CERKL, SHKBP1, TRAV8-1, OR52K3P, TRBV6-6, TRGC2, DOCK2, CLEC12B, ARPC1B,
NLRP1, TRBC1, LAT, TRDC, GRK2, CRIP3, SIRPB2, CDKN2D, TLR5, FFAR2, LIMD2, EOMES, FAM157A, PLEKHO2, SLC12A9, EVL, CLEC7A, CARMIL2, GP9, CCR2, RASSF5, TRAC, TUBB1, HSH2D, CTSW,
LY86, TBX21, TMC8, RP11-206L10.2, TRAV21, DOK3, LLNLF-173C4.2, LLNLF-173C4.1, IFI30, GIMAP1-GIMAP5, MRTFA, TRAV14DV4, CDH23, GATA1, CCR7, AC018755.18, INPP5D, CD300LF, RP11-564A8.8, IL17RA, TMEM121B, TRAV12-1, CXCR2, CMTM2, RARA,
SEPTIN1, ACRBP, FES, GIMAP7, HLA-A, GPR27, VNN2, ADGRG3, IGHD, TNFAIP2, CD6, CNPY3, S100A9, CTD-2545M3.6, OPRL1, PHOSPHO1, CSF3R, YPEL3, DOCK8, PTAFR, PREX1, SYTL1, MEFV, PPBP, GCA
